DisGeNET Gene-Disease Associations
Organism: Homo sapiens
Source: Harmonizome
Gene-disease associations sourced from curated repositories, GWAS catalogues, animal models and the scientific literature

## Fibromatosis, Abdominal
Genes: APC, CTNNB1

## Scurfiness Of Scalp
Genes: CYP51A1, POMC

## Carcinoma In Situ Of Anus
Genes: MYC

## Calcaneal Apophysitis
Genes: ATXN2

## Dental Caries Pit And Fissure
Genes: KPNA4, PIP5K1B

## Pauci-Immune Glomerulonephritis
Genes: MPO, MTOR

## Biphasic Pulmonary Blastoma
Genes: CD74, KIT

## Cns Degeneration
Genes: MAPT, NAGLU, PRNP, SNCA

## Microlithiasis
Genes: ABCB4, PTH, SLC34A2

## Gastroduodenal Disorder
Genes: S100A8

## Acute Myelomonocytic Leukemia With Abnormal Eosinophils
Genes: CBFB, FANCB, MYH11

## Polyp Of Larynx
Genes: EZR, S100A8, SEC14L2

## Bidirectional Tachycardia
Genes: KCNJ2, RYR2

## Sterile Keratitis
Genes: IL12B

## Acquired Thrombocytopenia
Genes: ANKRD26, CRYL1, KIR2DS2, THPO

## Benign Schwannoma
Genes: NCAM1, S100A1, S100B

## Sarcoid Arthritis
Genes: CRH

## Polycythemia Due To Excess Erythopoetin Production
Genes: VHL

## Primary Testicular Failure
Genes: BRD2, CFTR, GPRC6A, MCM8

## Renal Involvement In Scleroderma
Genes: COL18A1

## Hypocalcemic Rickets
Genes: VDR

## Cocaine-Induced Mood Disorder
Genes: SLC18A2

## Anal Sphincter Hypertonia
Genes: BAAT

## Quail Fibrosarcoma
Genes: TYRO3

## Episodic Generalized Hypotonia
Genes: ATP1A3

## Progression Of Adenocarcinoma
Genes: EGFR, ERBB2, FUT4, STAT3

## Bilateral Sensory Hearing Loss
Genes: GJB2

## Adenotonsillitis
Genes: S100A8

## Cilioretinal Artery (Disorder)
Genes: PRXL2A, SERPINE1

## Angiodysplasia Of Colon
Genes: ACVRL1, FGF2, HIF1A, TEK, VEGFA, VWF

